Organism: Mus musculus
Source: miEAA, NPInter mature

microRNAs (10):
- mmu-miR-1927
- mmu-miR-1a-3p
- mmu-miR-302b-3p
- mmu-miR-302c-3p
- mmu-miR-30a-3p
- mmu-miR-30b-3p
- mmu-miR-30c-2-3p
- mmu-miR-30d-5p
- mmu-miR-30e-3p
- mmu-miR-384-3p

microRNA set: Pptc7
